Organism: Mus musculus
Source: Gene Ontology annotations
Aspect: biological process
Evidence codes: IBA biological aspect of ancestor; ISO sequence orthology

Genes annotated directly (2):
- Maob (monoamine oxidase B): involved in, IBA; ISO
- Maoa (monoamine oxidase A): involved in, IBA

GO term: phenylethylamine catabolic process
The chemical reactions and pathways resulting in the breakdown of phenylethylamine, an amine with pharmacological properties similar to those of amphetamine, occurs naturally as a neurotransmitter in the brain, and is present in chocolate and oil of bitter almonds.
Identifier: GO:0019607
Synonyms: phenylethylamine breakdown; phenylethylamine catabolism; phenylethylamine degradation
Parent terms: is a biogenic amine catabolic process; is a phenylethylamine metabolic process; is a primary amino compound catabolic process
